Organism: Homo sapiens
Source: Enrichr library DSigDB
Set type: genes related to a drug: targets, kinase assay hits, perturbation signatures and literature links
Resource: http://tanlab.ucdenver.edu/DSigDB/DSigDBv1.0/

Genes (12):
- PPARG (peroxisome proliferator activated receptor gamma)
- CYP3A4 (cytochrome P450 family 3 subfamily A member 4)
- CYP2B6 (cytochrome P450 family 2 subfamily B member 6)
- CYP1A2 (cytochrome P450 family 1 subfamily A member 2)
- AR (androgen receptor)
- NR1I2 (nuclear receptor subfamily 1 group I member 2)
- NFE2L2 (NFE2 like bZIP transcription factor 2)
- CYP2C19 (cytochrome P450 family 2 subfamily C member 19)
- CYP19A1 (cytochrome P450 family 19 subfamily A member 1)
- CYP1A1 (cytochrome P450 family 1 subfamily A member 1)
- ABCB1 (ATP binding cassette subfamily B member 1)
- CCNA2 (cyclin A2)

Set: metolachlor CTD 00002221
